# regulation of podosome assembly

Organism: Homo sapiens
Source: Harmonizome dataset GO Biological Process Annotations 2015
Set type: biological process

Any process that modulates the frequency, rate or extent of podosome assembly. (Gene Ontology, GO_0071801)

Genes (10):
- ARHGEF5 (Rho guanine nucleotide exchange factor 5)
- CAPG (capping actin protein, gelsolin like)
- CSF2 (colony stimulating factor 2)
- GSN (gelsolin)
- HCK (HCK proto-oncogene, Src family tyrosine kinase)
- IL5 (interleukin 5)
- KIF9 (kinesin family member 9)
- LCP1 (lymphocyte cytosolic protein 1)
- SRC (SRC proto-oncogene, non-receptor tyrosine kinase)
- TNF (tumor necrosis factor)

Link: http://amigo.geneontology.org/amigo/term/GO:0071801
